Organism: Homo sapiens
Source: KEA3, STRING library
Content: functional partners from STRING

Associated proteins (981):
A1BG-AS1 A2ML1 ABCB4 ACOD1 ACSL5 ACSL6 ACTBL2 ACTL6A ADAM22 ADAMTSL1 ADAMTSL3 ADGRA1 ADGRA2 ADGRA3 AHI1 AKAP11 AKT1 AKT1S1 AKT2 AKT3 AKTIP ALK AMPH ANGPT1 APBB1
APP ARAF ARHGAP5 ASPN ASXL1 ATF3 ATM AURKA AURKB AURKC BATF3 BCL10 BCL2A1 BCL2L1 BCL2L11 BCL3 BCL6 BEX4 BGN BIN1 BIN2 BIN3 BIRC2 BIRC3 BLK
BRCA2 BRSK1 BRSK2 BTK BTRC CAB39 CAB39L CALM3 CAMK1 CAMK1D CAMK1G CAMK4 CAP1 CAP2 CARD11 CARD19 CARD9 CASP1 CASP3 CASP8 CASP8AP2 CASR CCL2 CCL20 CCL24
CCL3 CCL3L3 CCL4 CCL5 CCM2 CCN1 CCND1 CCND2 CCR2 CCR5 CCR6 CCRL2 CD163 CD180 CD274 CD28 CD4 CD40 CD40LG CD44 CD80 CD82 CD83 CD86 CDC14A
CDC14B CDC20 CDC20B CDC42 CDC7 CDH2 CDK1 CDK10 CDK14 CDK15 CDK16 CDK17 CDK18 CDK2 CDK2AP1 CDK3 CDK4 CDK5 CDK6 CDK7 CDK9 CDKL1 CDKL2 CDKL4 CDKN1A
CDKN2A CDKN2B CDKN2C CDKN3 CEBPB CEP97 CETN1 CETN2 CETN3 CFLAR CHAD CHADL CHEK1 CHEK2 CHRNB2 CHRNB4 CHST15 CHUK CISH CLEC3B CLEC7A CLTC CNTRL COL12A1 CORO1A
CORO1B CORO1C CORO2A CORO2B CORO6 CORT COTL1 CPA2 CPA4 CPN2 CREB1 CREBBP CREM CRH CRKL CRP CRTC3 CSF1 CSF2 CSK CSNK2A1 CSNK2A2 CSNK2A3 CSNK2B CSPP1
CTLA4 CTNNB1 CTSD CTSF CUL1 CXCL1 CXCL10 CXCL11 CXCL2 CXCL3 CXCL8 CXCL9 CXCR4 CXXC5 CYLD CYP4A22 CYTIP DAPK2 DAPK3 DAPP1 DCAF8 DCN DHX58 DIS3 DIS3L
DIS3L2 DNAAF1 DNAAF11 DNAH6 DNAI4 DNAJC6 DNAL1 DOK3 DRC3 DRC5 DSP DUSP1 DUSP10 DUSP12 DUSP13B DUSP14 DUSP15 DUSP16 DUSP18 DUSP19 DUSP2 DUSP21 DUSP22 DUSP23 DUSP26
DUSP28 DUSP29 DUSP3 DUSP4 DUSP5 DUSP6 DUSP7 DUSP8 DUSP9 ECM2 EDA2R EDAR EDARADD EDN1 EEF2K EGF EGFR EGR1 EGR2 EGR3 EIF2AK2 EIF2AK3 ELF4 ELK4 EMP3
EPM2A EPO EPOR EPPK1 EPYC ERAS ERBB2 ERBIN ERC1 ESR1 ETS1 ETS2 F2R F2RL2 FADD FBXO5 FBXW11 FCGR1A FCGR1BP FCGR3A FDPS FGF21 FGR FILIP1L FKBPL
FLII FLRT1 FLRT3 FLVCR2 FMOD FOS FOSB FOSL1 FOXD3 FOXP3 FRY FRYL FRZB FSBP FURIN FYB1 FYN FZD5 FZD8 FZR1 GADD45A GADD45B GADD45G GAK GAPDH
GBP2 GCK GDF15 GNG12 GP1BA GP1BB GP5 GP9 GPR183 GRB2 GSE1 GSK3B H3-7 HAMP HCK HDAC1 HELZ2 HGF HIF1A HNF4A HRAS HSP90AA1 HSP90AB1 HSPA8 ICAM1
IER2 IER3 IFIH1 IFIT1 IFIT2 IFIT3 IFNA1 IFNA13 IFNAR2 IFNB1 IFNG IFNGR1 IFNGR2 IGF1 IGF1R IGFALS IGFBP1 IGFBP3 IGSF10 IKBKB IKBKE IKBKG IL10 IL10RA IL10RB
IL11 IL12B IL12RB1 IL12RB2 IL13 IL15 IL15RA IL17A IL17B IL17F IL17RA IL18 IL18R1 IL18RAP IL1A IL1B IL1R1 IL1R2 IL1RN IL2 IL21R IL22 IL22RA1 IL23A IL23R
IL27RA IL2RG IL36G IL4 IL4R IL5 IL6 IL6R IL6ST INS IRAK1 IRAK2 IRAK3 IRAK4 IRF1 IRF3 IRF4 IRF5 IRF7 IRF8 ISLR ISLR2 ITGAM ITGAX ITPKB
ITPKC IWS1 JAK2 JAK3 JAM2 JUN JUNB KAT5 KCTD18 KERA KIF11 KIF5B KLF6 KRAS KSR1 KSR2 LAMB1 LAMB4 LCAT LCK LCP2 LDLR LETMD1 LGALS3BP LGR4
LGR5 LGR6 LINGO1 LINGO2 LINGO3 LINGO4 LMF1 LRCH1 LRCH2 LRCH3 LRCH4 LRFN1 LRFN2 LRFN3 LRFN4 LRFN5 LRG1 LRGUK LRIG1 LRIG2 LRIG3 LRIT1 LRIT2 LRIT3 LRMDA
LRR1 LRRC1 LRRC10 LRRC10B LRRC15 LRRC17 LRRC18 LRRC19 LRRC2 LRRC20 LRRC23 LRRC24 LRRC26 LRRC28 LRRC3 LRRC30 LRRC32 LRRC37A LRRC37A2 LRRC37A3 LRRC38 LRRC39 LRRC3B LRRC3C LRRC4
LRRC40 LRRC43 LRRC46 LRRC49 LRRC4B LRRC4C LRRC52 LRRC53 LRRC55 LRRC56 LRRC57 LRRC58 LRRC59 LRRC61 LRRC63 LRRC66 LRRC69 LRRC7 LRRC70 LRRC8A LRRC8B LRRC8C LRRC8D LRRC8E LRRC9
LRRCC1 LRRD1 LRRIQ1 LRRIQ3 LRRIQ4 LRRK1 LRRK2 LRRN1 LRRN2 LRRN3 LRRN4 LRRTM1 LRRTM2 LRRTM3 LRRTM4 LRSAM1 LRTM1 LRTM2 LRWD1 LUM LY6G6D LY75 LY96 LYN LYZL2
LZTFL1 LZTR1 MALT1 MAP2K1 MAP2K2 MAP2K3 MAP2K4 MAP2K5 MAP2K6 MAP2K7 MAP3K1 MAP3K10 MAP3K11 MAP3K12 MAP3K13 MAP3K14 MAP3K2 MAP3K3 MAP3K5 MAP3K7 MAP3K9 MAP4K1 MAP4K3 MAP4K4 MAPK1
MAPK10 MAPK11 MAPK12 MAPK13 MAPK14 MAPK15 MAPK1IP1L MAPK3 MAPK4 MAPK6 MAPK7 MAPK8 MAPK9 MAPKAPK2 MAPKAPK3 MAPKAPK5 MAST1 MAVS MCL1 MDK MEF2C MFHAS1 MGP MKKS MKNK1
MKNK2 MMP12 MMP3 MMP9 MOB1A MOB1B MOB2 MOB3A MOB3B MOB3C MOG MOS MST1 MTOR MX1 MX2 MXRA5 MYB MYC MYCN MYD88 MYLK4 MYO1A MYO1B MYO1C
MYO1D MYO1G MYO1H MYO9A MYOD1 NAMPT NCAM1 NCOR1 NCR1 NCR2 NCR3 NDFIP2 NEDD9 NEK2 NEK3 NEK6 NEK7 NF1 NFATC2 NFKB1 NFKB2 NFKBIA NFKBIB NFKBID NFKBIE
NFKBIZ NIM1K NLRP11 NLRP3 NOC2L NOD1 NOD2 NOS2 NOTCH1 NOTCH4 NR2C2 NR4A1 NR4A2 NRARP NRAS NRROS NSF NUAK1 NUAK2 NYX OGN OLAH OMD OMG OPTC
OSM OXSR1 PAK1 PAK2 PAK3 PAK4 PALLD PASK PDCD10 PDGFC PDGFRB PDIK1L PDPK1 PEBP1 PELI1 PHKG1 PHKG2 PHLDA1 PHLPP2 PI4KA PI4KB PIDD1 PIK3AP1 PIK3C2A PIK3CA
PIK3CB PIK3CD PIK3CG PIK3R1 PIK3R5 PIM1 PIM2 PIM3 PIN1 PKMYT1 PLA2G15 PLA2G2A PLAUR PLEK PLET1 PNCK PODN PODNL1 POMC PPP1R37 PPP1R7 PPP2R2A PPP2R2B PPP2R2C PPP2R2D
PPP3CA PPP3CB PPP3CC PPP3R1 PPP5C PPP5D1P PRELP PRF1 PRKAA1 PRKAA2 PRKACA PRKACB PRKACG PRKAG2 PRKX PROZ PSKH1 PSKH2 PSMB8 PTEN PTGER2 PTGER4 PTGS2 PTPDC1 PTPN6
PTPRC PXMP4 RAB20 RAB27A RAC1 RAC2 RAC3 RAF1 RALBP1 RAP1GAP2 RAPGEF2 RASGRF1 RASGRP1 RASGRP2 RASGRP3 RASGRP4 RBCK1 RBM12 RBM12B REL RELA RELB REM1 RGS1 RGS16
RHOA RHOB RHOBTB1 RHOBTB2 RHOBTB3 RHOC RHOD RHOF RHOG RHOH RHOJ RHOQ RHOU RHOV RIGI RIPK1 RIPK2 RND1 RND2 RND3 RNF13 RORC RPS27A RPS6KA1 RPS6KA2
RPS6KA3 RPS6KB1 RPS6KB2 RRAS RRAS2 RREB1 RSU1 RTN4R RTN4RL1 RTN4RL2 RUVBL1 RXFP1 RXFP2 SBK2 SCARB1 SCRIB SDC4 SELE SF3A3 SFN SGK1 SGK2 SGK3 SH2B3 SH2D3C
SH3PXD2B SHOC2 SIK1 SKP1 SLAMF7 SLC25A16 SLC2A10 SLC2A12 SLC2A13 SLC2A6 SLC2A8 SLC39A14 SLC6A2 SLC6A5 SLIT1 SLIT2 SLIT3 SMG1 SNRPA1 SOCS1 SOCS3 SOS1 SOS2 SPATA31A3 SPMIP8
SPRY4 SRC SRPK1 SRPK2 SRPK3 SSH1 SSH2 SSH3 SSNA1 STAB1 STAB2 STAT1 STAT3 STAT4 STAT5A STAT6 STK11 STK17B STK24 STK3 STK32A STK32B STK32C STK33 STK38
STK38L STK39 STK4 STRADA STRADB STRN STRN3 STRN4 STX11 STYX STYXL1 STYXL2 SYK TAB1 TAB2 TAB3 TAC1 TAF5 TAF5L TAGAP TANK TAOK1 TAOK2 TBC1D31 TBCB
TBCD TBCK TBK1 TBX21 TDRD12 TEN1-CDK3 TEX19 TGFB3 TGFBR1 TGFBR2 TGFBR3 TGM6 TICAM1 TIRAP TLR1 TLR10 TLR2 TLR3 TLR4 TLR5 TLR6 TLR7 TLR8 TLR9 TNF
TNFAIP2 TNFAIP3 TNFAIP6 TNFAIP8 TNFRSF11B TNFRSF1A TNFRSF1B TNFSF10 TNFSF13B TNFSF9 TNIP1 TNIP2 TNIP3 TNS1 TNS2 TNS3 TNS4 TOLLIP TP53 TPBG TPBGL TPTE TPTE2 TRADD TRAF1
TRAF2 TRAF3 TRAF4 TRAF5 TRAF6 TRAM2 TRIL TRIM63 TRRAP TSKU TSSK1B TSSK2 TSSK3 TSSK4 TSSK6 TYK2 TYROBP UBA52 UBB UBC UBE2N UBE2V1 ULK3 USP18 VASN
VAV1 VEGFA WAS WASL WDR64 WNT1 XPA XRRA1 YAP1 YWHAB YWHAE YWHAG YWHAH YWHAQ YWHAZ ZAP70 ZC3H12A ZC3H7A ZFAND2A ZFP36 ZFP36L1 ZFP36L2 ZFP90 ZFR2 ZGPAT
ZNF226 ZNF366 ZNF655 ZNF862 ZSCAN16 ZSCAN25

Kinase: MAP3K8 (mitogen-activated protein kinase kinase kinase 8)
